Organism: Homo sapiens
Source: Harmonizome dataset GO Biological Process Annotations
Set type: biological process
Association: gene-biological process associations from curated gene annotations
Measurement: association by literature curation

Genes (38):
ARRB2 APOA1 PYCARD TRIM16 S1PR3 ACP5 IFI16 NLRP3 IFNAR1 SPHK1 PANX1 CCR7 NOD2 CARD8 NLRP1 GHRL HSPB1 F2R NLRP2 SMAD3 MEFV CCL19 GSTP1 P2RX7 NLRP12
GHSR FOXP1 IFNG CASP1 PYDC1 WNT5A ISL1 CASP5 JAK2 TNFAIP3 AIM2 AZU1 CCL3

Gene set: regulation of interleukin-1 beta production
Any process that modulates the frequency, rate, or extent of interleukin-1 beta production. (Gene Ontology, GO_0032651)
Link: http://amigo.geneontology.org/amigo/term/GO:0032651
